Ganglioside GT2 (d18:1/18:1(11Z))
Homo sapiens, Harmonizome dataset HMDB Metabolites of Enzymes

Link: http://www.hmdb.ca/metabolites/HMDB12041
Set type: metabolite
Association: protein-metabolite associations by manual literature curation
Measurement: association by literature curation

Genes (39):
B3GALT5 B3GNT5 CD1A CD1B CD1C CD1D CD1E CPTP GBA2 GBGT1 GLTP GLTPD2 GM2A GPAA1 LBP NPC2 PIGA PIGB PIGC PIGF PIGG PIGH PIGK PIGL PIGM
PIGN PIGO PIGP PIGQ PIGS PIGT PIGU PIGV PIGW PIGX PIGY PIGZ PLEKHA8 PLEKHA8P1
